Organism: Escherichia coli K-12
Source: Gene Ontology annotations
Aspect: biological process
Evidence codes: IEA electronic annotation

Genes annotated directly (2):
- murQ: involved in, IEA
- murR (DNA-binding transcriptional dual regulator MurR): involved in, IEA

GO term: N-acetylmuramic acid catabolic process
The chemical reactions and pathways resulting in the breakdown of N-acetylmuramic acid (MurNAc), a monosaccharide derivative of N-acetylglucosamine.
Identifier: GO:0097173
Synonyms: N-acetylmuramate breakdown; N-acetylmuramate catabolic process; N-acetylmuramate catabolism; N-acetylmuramate degradation; N-acetylmuramic acid breakdown; N-acetylmuramic acid catabolism
Parent terms: is a carboxylic acid catabolic process; is a N-acetylmuramic acid metabolic process
